GO term: X11-like protein binding
Species: Macaca mulatta
Database: Gene Ontology annotations
Description: Binding to X11-like protein, a neuron-specific adaptor protein.
Identifier: GO:0042988
Synonyms: X11L binding
Parent terms: is a protein binding
Aspect: molecular function
Evidence codes: IEA electronic annotation

Genes annotated directly (1):
- CLSTN1 (calsyntenin 1): enables, IEA
